# CGAGGCA

Organism: Mus musculus
Source: miEAA, miRBase Seed family mature

microRNAs (2):
- mmu-miR-5620-5p
- mmu-miR-7689-5p
